# disc

Organism: Homo sapiens
Source: Harmonizome dataset GeneRIF Biological Term Annotations
Set type: biological term
Association: gene-biological term associations from literature-supported statements describing functions of genes
Measurement: association by literature curation

A protein complex formed by the association of signaling proteins with a death receptor upon ligand binding. The complex includes procaspases and death domain-containing proteins in addition to the ligand-bound receptor, and may control the activation of caspases 8 and 10. (Gene Ontology, GO_0031264)

Genes (153):
ABCA4, ABCG2, ACAN, ADAM17, ADAMTS4, ADAMTS5, ADH1B, AGER, AKT1, AKT2, AKT3, ANKH, APOA2, APOE, AQP1, AQP2, AQP3, ASPN, ATOH7, ATP8A2, BCL2, BDNF, BID, BMP10, BMP7,
CACNA1F, CALM1, CAPN1, CAPN2, CARD10, CASP10, CASP2, CASP3, CASP8, CASP9, CCN2, CD74, CDH1, CFLAR, CHI3L1, CHRNA4, CHST3, CILP, CNMD, COL11A1, COL2A1, COL9A2, COL9A3, COMT, CRB1,
CXCL10, DCT, DISC1, EGFR, ELN, EPAS1, F2RL1, FADD, FAS, FASLG, FBN1, FN1, GCH1, GCOM1, GDF5, GMDS, HAPLN1, HIF1A, HLA-DQB1, HLA-DRB1, HMOX1, HOXD10, HSF1, HSPG2, HTRA1,
IGF1, IGF1R, IL18, IL1B, IL1RN, IL20, IL37, IL6, ITGA5, ITGAV, KCNA5, KCNK2, KIAA1217, KIF20A, LCK, LEP, LEPR, LTBP2, MAPK14, MET, MFAP2, MIF, MIR10B, MIR155, MIR21,
MMP1, MMP10, MMP13, MMP2, MMP28, MMP3, MMP9, MYH10, NFKB1, NGF, NOL3, NTRK1, NTRK2, OPRM1, PAPPA, PARK7, PECAM1, POSTN, PRG4, PRKN, PTEN, PTGS2, PTN, RANBP2, RHO,
RHOC, RPS3, SDC4, SEMA3A, SIRT1, SPARC, TCAP, TEAD1, TGFB1, TGFBR3, THBS2, THSD1, TIMP1, TNF, TNFRSF10A, TNFRSF10B, TNFRSF10D, TNFRSF1A, TNFRSF1B, TNFSF10, TNFSF11, TP53, TRADD, UCHL1, VCAN,
VDR, VEGFA, WDR81
